# MDA-MB-468

Organism: Homo sapiens
Source: Enrichr library DepMap WG CRISPR Screens Sanger CellLines 2019
Set type: genes whose CRISPR knockout reduces the fitness of a cancer cell line
Resource: https://depmap.org/

Genes (416):
IDH1, RUMY4, NDUFB7, UQCRH, BPTF, NSMCE4A, METTL18, GLRX5, COX6B1, FKBP9, ACTB, CTU1, GATB, GET3, UQCRC1, MTG2, MRPL45, IMMP1L, CNOT2, RNF40, GEMIN2, ZNF85, GET1, ZNF98, PIGC,
ALG8, DDA1, NDUFA6, FAM3B, CTAG1B, RNF4, AHCYL1, MRPL53, CTDSPL2, ORC5, MED29, ELP6, GIN1, ISY1-RAB43, MRPS34, NFU1, NDUFB4, SPRR2G, RBM48, AKTIP, TFAM, RBM7, NDUFB8, YPEL5, YARS2,
SPAG5, MRPL23, TSLIG2, PRKRA, CD2AP, MPHOSPH6, RIC1, MRPS28, RCN1, PPP1R15B, ALG10B, HSCB, NFATC2IP, DCLRE1B, CLDN24, TFB2M, MARS2, TMEM242, DDX11, GAPDH, LYPLA1, KCTD10, POLRMT, NSMCE1, NDUFV2,
TUBG2, MMADHC, NDUFB1, KIF1B, UQCR10, ATP5PB, TTC19, GSTM1, MRPS11, XRN1, AMD1, MRPL13, ANLN, PFN1, SLC25A38, BOLA3, AP1S2, IDE, MTPAP, NAA30, QRSL1, MRPL38, CCDC38, ISCA1, NDUFA3,
NDUFB10, ATP5ME, STXBP5L, MRPL55, GTF2H2, HMMR, CDK2, HENMT1, LARS2, PTPN2, TOR1AIP2, KPNA4, TAF2, ARHGEF9, PRAMEF7, USP8, LIAS, ADH5, PSMC5, COX4I1, PGAM1, VOPP1, MFN1, TRAIP, ISCA2,
PFDN5, MRPL24, CCNB1, NDC1, GTF3C5, MRPL16, TXNRD1, UBE2D2, NEK2, RBM18, NDUFS2, MRPS18A, DDX28, SKA3, RPAIN, WAPL, CRLS1, MRPL10, BLM, TFAP2A, MRPL48, C12orf75, COA5, IL9R, TPI1,
KDM2A, H2AC18, ARID2, ARID4A, UBE2G2, GOT2, DMAC2, MRPL57, CCDC51, ZFP14, DLD, AIRIM, WFDC9, TXNDC12, GFM1, TCEAL7, CCDC174, ATXN7L3B, FCGR1A, OLA1, YWHAZ, MRPL43, CTAGE9, ACAT1, ATP5PD,
IPPK, MRPL46, SVBP, VPS4B, MBTPS1, CDIPT, FAM177B, C8orf44, DDX51, WAC, DEFB129, LYRM2, COQ5, HMGN5, DCP2, ANAPC15, POLR1G, STMN1, FMC1-LUC7L2, MRPS25, COX5A, GTF3C4, VPS50, ELP5, SDHB,
NDUFB2, SLC4A7, SCAP, ZNF302, PAF1, KAT7, RPL36AL, FUBP1, UTP23, PTGES3L-AARSD1, DNAJA1, GTF3C3, NDUFS8, ASPM, RTN4IP1, MRPS35, FAR2, RB1CC1, CCAR1, SRP72, PPA2, MRPL39, PFDN4, NDUFA5, NAMPT,
ZNF273, YEATS4, ZNF559, GTF2H4, TIMM8A, NDUFA8, NDUFC2, NDUFC1, TSEN2, CMC2, NMT1, CD86, MRPL28, OPALIN, KRTAP4-7, CENPT, NDUFAF8, RMI1, MRPL42, COX10, H2AX, PPIL1, AK2, ITGB5, UMPS,
H2AC12, MIS18BP1, MRPL27, PPP2R2A, MRPL47, MRPL50, ATF4, MRM2, SMAGP, FAM25A, DCTN4, NDUFAF3, MRPL41, CCDC66, INTS12, SUPT4H1, COPS3, SUCLA2, FOXP2, BIRC6, GNGT1, MRPL32, MRPL17, ZMAT2, TXNDC9,
VPS37A, HELLS, RAB1B, STK3, SARS2, IMPDH2, FNBP4, TUFM, NDUFAB1, GPX4, TIMM23, CMC1, RNF11, CENATAC, KRTAP19-6, CYP2C8, MIX23, LUC7L2, NDUFA9, MRPS16, USP12, OGDH, DSTN, BTF3L4, COQ4,
DNAJC9, E2F3, MRPS5, MRPL37, UQCRC2, AGAP6, DLST, HIGD1A, CCNC, DPY30, CCDC12, CARD17P, PDSS1, CAD, CKS2, GEN1, NDUFA11, NSMCE3, CDAN1, SMAD2, TRIM37, UBE2N, MRPL11, FAM91A1, PDCL,
MAD2L1BP, GTF2H3, ZNF593, BDP1, NOSIP, LYRM7, LIMS4, HNRNPM, ACTR1A, NDUFS1, ESCO2, TFDP1, RPL26L1, FECH, ITGAV, CCDC90B, C1orf87, NOP2, NDUFS5, NDUFS7, PIGH, ARID4B, PFDN1, HMGB1, RHOT1,
KIF14, VEZT, TMEM41B, ATP2B1, ATP5F1B, SNAP91, MRPS24, OIP5, NAALAD2, NHLRC2, NDUFV1, RLIM, EXOSC1, RAB28, EEF1E1, ZC3H13, NDUFS3, VARS2, NDUFA1, EIF4G1, NAE1, TEFM, PNISR, FXN, DAP,
TXNL1, NOC4L, CITED4, KGD4, BCS1L, BAMBI, CXXC1, AARS2, UBE2S, CRIPTO, MRPS22, TGIF1, NSMCE2, HSBP1, RBSN, UROD, DEFA4, SLC25A5, H2BC12, CIT, CAB39, CAND1, NELFA, CIAO2A, LCE2B,
KANSL1, RNF8, PAPOLA, GNAQ, PAXBP1, COX6C, POLR1E, EAPP, CALM2, MRPL15, ARHGAP29, SSR3, CDCP2, ZC3H12A, MRPL58, ADAR
